Disease: leukoencephalopathy with variable cortical brain malformations and/or hydrocephalus
Species: Danio rerio
Database: Alliance of Genome Resources disease annotations
Description: A lissencephaly characterized by hydrocephalus, seizures, severely delayed psychomotor development, and cobblestone changes in the cortex, more severe in the posterior region, and subcortical band heterotopia that has material basis in homozygous or compound heterozygous mutation in the LAMB1 gene on chromosome 7q31.1.
Identifier: DOID:0112230
Synonyms: COBBLESTONE LISSENCEPHALY WITHOUT MUSCULAR OR OCULAR INVOLVEMENT; LAMB1-related condition; LIS5; lissencephaly 5
Parent terms: is a lissencephaly; is a autosomal recessive disease
Evidence codes: IEA electronic annotation

Associated genes (2):
- lamb1b (laminin subunit beta 1b): implicated via orthology, IEA based on LAMB1 (Hsa)
- lamb1a (laminin subunit beta 1a): implicated via orthology, IEA based on LAMB1 (Hsa)
